# GOCC_ENDOLYSOSOME_LUMEN

Organism: Homo sapiens
Source: MSigDB 2026.2.Hs, GO cellular component

endolysosome lumen

Members (10):
- ARSA (arylsulfatase A)
- ASAH1 (N-acylsphingosine amidohydrolase 1)
- CTSB (cathepsin B)
- CTSK (cathepsin K)
- CTSL (cathepsin L)
- CTSS (cathepsin S)
- GALC (galactosylceramidase)
- HEXA (hexosaminidase subunit alpha)
- LGMN (legumain)
- SMPD1 (sphingomyelin phosphodiesterase 1)

Exact source: GO:0036021
